CREM (cAMP responsive element modulator) (part 3 of 6)
Homo sapiens, GTRD 20.06

Method: at least one ChIP-seq meta-cluster of the factor in the promoter, -1000 to +100 bp from the transcription start site

Bound genes, continued:
ENSG00000255136, ENSG00000255139, ENSG00000255144, ENSG00000255145, ENSG00000255182, ENSG00000255198, ENSG00000255234, ENSG00000255236, ENSG00000255254, ENSG00000255267, ENSG00000255292, ENSG00000255339, ENSG00000255400, ENSG00000255427, ENSG00000255432, ENSG00000255439, ENSG00000255507, ENSG00000255508, ENSG00000255513, ENSG00000255517, ENSG00000255518, ENSG00000255539, ENSG00000255568, ENSG00000255585, ENSG00000255663,
ENSG00000255760, ENSG00000255790, ENSG00000255835, ENSG00000255872, ENSG00000255921, ENSG00000255966, ENSG00000255977, ENSG00000255992, ENSG00000256007, ENSG00000256028, ENSG00000256030, ENSG00000256073, ENSG00000256100, ENSG00000256128, ENSG00000256164, ENSG00000256206, ENSG00000256372, ENSG00000256407, ENSG00000256464, ENSG00000256482, ENSG00000256500, ENSG00000256514, ENSG00000256566, ENSG00000256591, ENSG00000256632,
ENSG00000256646, ENSG00000256742, ENSG00000256825, ENSG00000256837, ENSG00000256861, ENSG00000256950, ENSG00000256966, ENSG00000256982, ENSG00000257052, ENSG00000257065, ENSG00000257097, ENSG00000257135, ENSG00000257155, ENSG00000257221, ENSG00000257303, ENSG00000257327, ENSG00000257379, ENSG00000257433, ENSG00000257512, ENSG00000257657, ENSG00000257767, ENSG00000257800, ENSG00000257808, ENSG00000257818, ENSG00000257830,
ENSG00000257839, ENSG00000257878, ENSG00000257921, ENSG00000257935, ENSG00000257953, ENSG00000257989, ENSG00000258017, ENSG00000258038, ENSG00000258082, ENSG00000258086, ENSG00000258101, ENSG00000258125, ENSG00000258186, ENSG00000258256, ENSG00000258271, ENSG00000258285, ENSG00000258311, ENSG00000258325, ENSG00000258384, ENSG00000258404, ENSG00000258446, ENSG00000258457, ENSG00000258465, ENSG00000258504, ENSG00000258529,
ENSG00000258539, ENSG00000258620, ENSG00000258633, ENSG00000258665, ENSG00000258666, ENSG00000258674, ENSG00000258677, ENSG00000258691, ENSG00000258704, ENSG00000258790, ENSG00000258881, ENSG00000258924, ENSG00000258957, ENSG00000258982, ENSG00000258989, ENSG00000258999, ENSG00000259003, ENSG00000259053, ENSG00000259054, ENSG00000259060, ENSG00000259066, ENSG00000259080, ENSG00000259084, ENSG00000259088, ENSG00000259130,
ENSG00000259132, ENSG00000259164, ENSG00000259251, ENSG00000259316, ENSG00000259319, ENSG00000259347, ENSG00000259348, ENSG00000259349, ENSG00000259354, ENSG00000259409, ENSG00000259424, ENSG00000259425, ENSG00000259467, ENSG00000259498, ENSG00000259513, ENSG00000259522, ENSG00000259560, ENSG00000259577, ENSG00000259579, ENSG00000259580, ENSG00000259595, ENSG00000259641, ENSG00000259685, ENSG00000259687, ENSG00000259692,
ENSG00000259700, ENSG00000259709, ENSG00000259712, ENSG00000259738, ENSG00000259747, ENSG00000259753, ENSG00000259755, ENSG00000259763, ENSG00000259784, ENSG00000259788, ENSG00000259799, ENSG00000259826, ENSG00000259856, ENSG00000259867, ENSG00000259899, ENSG00000259943, ENSG00000260000, ENSG00000260018, ENSG00000260093, ENSG00000260101, ENSG00000260148, ENSG00000260156, ENSG00000260157, ENSG00000260170, ENSG00000260173,
ENSG00000260209, ENSG00000260213, ENSG00000260219, ENSG00000260233, ENSG00000260274, ENSG00000260281, ENSG00000260285, ENSG00000260338, ENSG00000260342, ENSG00000260352, ENSG00000260403, ENSG00000260404, ENSG00000260420, ENSG00000260430, ENSG00000260443, ENSG00000260475, ENSG00000260493, ENSG00000260498, ENSG00000260526, ENSG00000260537, ENSG00000260565, ENSG00000260572, ENSG00000260608, ENSG00000260657, ENSG00000260669,
ENSG00000260678, ENSG00000260702, ENSG00000260714, ENSG00000260729, ENSG00000260735, ENSG00000260742, ENSG00000260776, ENSG00000260778, ENSG00000260806, ENSG00000260828, ENSG00000260927, ENSG00000261002, ENSG00000261029, ENSG00000261067, ENSG00000261071, ENSG00000261080, ENSG00000261092, ENSG00000261202, ENSG00000261215, ENSG00000261242, ENSG00000261303, ENSG00000261332, ENSG00000261348, ENSG00000261420, ENSG00000261423,
ENSG00000261431, ENSG00000261439, ENSG00000261459, ENSG00000261471, ENSG00000261485, ENSG00000261496, ENSG00000261514, ENSG00000261553, ENSG00000261711, ENSG00000261717, ENSG00000261761, ENSG00000261832, ENSG00000261884, ENSG00000261886, ENSG00000262001, ENSG00000262099, ENSG00000262304, ENSG00000262481, ENSG00000262583, ENSG00000262587, ENSG00000262633, ENSG00000262651, ENSG00000262660, ENSG00000262801, ENSG00000262810,
ENSG00000262879, ENSG00000263020, ENSG00000263063, ENSG00000263212, ENSG00000263293, ENSG00000263307, ENSG00000263370, ENSG00000263620, ENSG00000263682, ENSG00000263809, ENSG00000263884, ENSG00000263934, ENSG00000264057, ENSG00000264070, ENSG00000264093, ENSG00000264176, ENSG00000264187, ENSG00000264300, ENSG00000264538, ENSG00000264630, ENSG00000264772, ENSG00000264845, ENSG00000264860, ENSG00000264920, ENSG00000265008,
ENSG00000265257, ENSG00000265342, ENSG00000265469, ENSG00000265574, ENSG00000265758, ENSG00000265818, ENSG00000266202, ENSG00000266302, ENSG00000266441, ENSG00000266844, ENSG00000266885, ENSG00000266904, ENSG00000266913, ENSG00000266929, ENSG00000266933, ENSG00000266955, ENSG00000266959, ENSG00000266969, ENSG00000267001, ENSG00000267002, ENSG00000267022, ENSG00000267084, ENSG00000267110, ENSG00000267120, ENSG00000267121,
ENSG00000267140, ENSG00000267144, ENSG00000267173, ENSG00000267174, ENSG00000267188, ENSG00000267191, ENSG00000267228, ENSG00000267245, ENSG00000267261, ENSG00000267265, ENSG00000267268, ENSG00000267278, ENSG00000267280, ENSG00000267282, ENSG00000267299, ENSG00000267312, ENSG00000267314, ENSG00000267321, ENSG00000267334, ENSG00000267335, ENSG00000267340, ENSG00000267360, ENSG00000267395, ENSG00000267396, ENSG00000267416,
ENSG00000267422, ENSG00000267475, ENSG00000267477, ENSG00000267484, ENSG00000267519, ENSG00000267552, ENSG00000267581, ENSG00000267582, ENSG00000267583, ENSG00000267591, ENSG00000267598, ENSG00000267676, ENSG00000267699, ENSG00000267740, ENSG00000267750, ENSG00000267751, ENSG00000267827, ENSG00000267852, ENSG00000267858, ENSG00000267905, ENSG00000267986, ENSG00000268061, ENSG00000268107, ENSG00000268133, ENSG00000268163,
ENSG00000268173, ENSG00000268186, ENSG00000268230, ENSG00000268243, ENSG00000268266, ENSG00000268267, ENSG00000268364, ENSG00000268400, ENSG00000268643, ENSG00000268744, ENSG00000268750, ENSG00000268784, ENSG00000268790, ENSG00000268797, ENSG00000268858, ENSG00000268889, ENSG00000269026, ENSG00000269038, ENSG00000269054, ENSG00000269107, ENSG00000269110, ENSG00000269139, ENSG00000269145, ENSG00000269181, ENSG00000269243,
ENSG00000269303, ENSG00000269307, ENSG00000269388, ENSG00000269473, ENSG00000269476, ENSG00000269514, ENSG00000269516, ENSG00000269533, ENSG00000269580, ENSG00000269590, ENSG00000269646, ENSG00000269711, ENSG00000269749, ENSG00000269755, ENSG00000269800, ENSG00000269859, ENSG00000269921, ENSG00000269961, ENSG00000270024, ENSG00000270090, ENSG00000270136, ENSG00000270177, ENSG00000270269, ENSG00000270299, ENSG00000270316,
ENSG00000270330, ENSG00000270412, ENSG00000270419, ENSG00000270427, ENSG00000270504, ENSG00000270562, ENSG00000270604, ENSG00000270673, ENSG00000270711, ENSG00000270729, ENSG00000270753, ENSG00000270761, ENSG00000270775, ENSG00000270876, ENSG00000270902, ENSG00000270982, ENSG00000271040, ENSG00000271099, ENSG00000271119, ENSG00000271220, ENSG00000271335, ENSG00000271361, ENSG00000271380, ENSG00000271414, ENSG00000271430,
ENSG00000271443, ENSG00000271495, ENSG00000271538, ENSG00000271560, ENSG00000271576, ENSG00000271616, ENSG00000271697, ENSG00000271727, ENSG00000271741, ENSG00000271784, ENSG00000271853, ENSG00000271855, ENSG00000271888, ENSG00000271918, ENSG00000271938, ENSG00000271949, ENSG00000271991, ENSG00000272057, ENSG00000272081, ENSG00000272086, ENSG00000272104, ENSG00000272146, ENSG00000272162, ENSG00000272172, ENSG00000272192,
ENSG00000272195, ENSG00000272205, ENSG00000272259, ENSG00000272273, ENSG00000272277, ENSG00000272438, ENSG00000272442, ENSG00000272459, ENSG00000272476, ENSG00000272523, ENSG00000272524, ENSG00000272525, ENSG00000272556, ENSG00000272562, ENSG00000272617, ENSG00000272645, ENSG00000272647, ENSG00000272657, ENSG00000272662, ENSG00000272663, ENSG00000272677, ENSG00000272692, ENSG00000272693, ENSG00000272721, ENSG00000272741,
ENSG00000272752, ENSG00000272762, ENSG00000272772, ENSG00000272822, ENSG00000272853, ENSG00000272869, ENSG00000272888, ENSG00000272896, ENSG00000272916, ENSG00000272921, ENSG00000272931, ENSG00000272933, ENSG00000272967, ENSG00000272969, ENSG00000272980, ENSG00000272994, ENSG00000273004, ENSG00000273015, ENSG00000273025, ENSG00000273047, ENSG00000273049, ENSG00000273066, ENSG00000273106, ENSG00000273137, ENSG00000273154,
ENSG00000273155, ENSG00000273171, ENSG00000273179, ENSG00000273184, ENSG00000273189, ENSG00000273217, ENSG00000273249, ENSG00000273257, ENSG00000273269, ENSG00000273270, ENSG00000273272, ENSG00000273291, ENSG00000273297, ENSG00000273299, ENSG00000273331, ENSG00000273345, ENSG00000273432, ENSG00000273537, ENSG00000273571, ENSG00000273596, ENSG00000273674, ENSG00000273677, ENSG00000273701, ENSG00000273724, ENSG00000273734,
ENSG00000273860, ENSG00000274075, ENSG00000274114, ENSG00000274259, ENSG00000274269, ENSG00000274322, ENSG00000274430, ENSG00000274562, ENSG00000274647, ENSG00000274760, ENSG00000274775, ENSG00000274798, ENSG00000274823, ENSG00000274874, ENSG00000274922, ENSG00000275033, ENSG00000275198, ENSG00000275294, ENSG00000275372, ENSG00000275386, ENSG00000275406, ENSG00000275419, ENSG00000275515, ENSG00000275634, ENSG00000275645,
ENSG00000275646, ENSG00000275674, ENSG00000275688, ENSG00000275693, ENSG00000275944, ENSG00000276087, ENSG00000276089, ENSG00000276100, ENSG00000276302, ENSG00000276470, ENSG00000276528, ENSG00000276680, ENSG00000276685, ENSG00000276784, ENSG00000276805, ENSG00000276991, ENSG00000277072, ENSG00000277108, ENSG00000277112, ENSG00000277142, ENSG00000277188, ENSG00000277427, ENSG00000277444, ENSG00000277460, ENSG00000277465,
ENSG00000277496, ENSG00000277511, ENSG00000277524, ENSG00000277572, ENSG00000277602, ENSG00000277718, ENSG00000277752, ENSG00000277757, ENSG00000277782, ENSG00000277830, ENSG00000278013, ENSG00000278050, ENSG00000278077, ENSG00000278144, ENSG00000278400, ENSG00000278822, ENSG00000278918, ENSG00000278951, ENSG00000278952, ENSG00000278953, ENSG00000278962, ENSG00000278963, ENSG00000278999, ENSG00000279063, ENSG00000279068,
ENSG00000279069, ENSG00000279086, ENSG00000279106, ENSG00000279114, ENSG00000279119, ENSG00000279126, ENSG00000279140, ENSG00000279161, ENSG00000279164, ENSG00000279198, ENSG00000279220, ENSG00000279243, ENSG00000279257, ENSG00000279259, ENSG00000279265, ENSG00000279283, ENSG00000279306, ENSG00000279329, ENSG00000279368, ENSG00000279407, ENSG00000279410, ENSG00000279430, ENSG00000279446, ENSG00000279489, ENSG00000279491,
ENSG00000279524, ENSG00000279539, ENSG00000279579, ENSG00000279584, ENSG00000279587, ENSG00000279590, ENSG00000279591, ENSG00000279601, ENSG00000279602, ENSG00000279605, ENSG00000279613, ENSG00000279650, ENSG00000279663, ENSG00000279673, ENSG00000279684, ENSG00000279689, ENSG00000279691, ENSG00000279692, ENSG00000279708, ENSG00000279713, ENSG00000279744, ENSG00000279748, ENSG00000279753, ENSG00000279775, ENSG00000279791,
ENSG00000279799, ENSG00000279809, ENSG00000279827, ENSG00000279840, ENSG00000279841, ENSG00000279852, ENSG00000279858, ENSG00000279859, ENSG00000279865, ENSG00000279879, ENSG00000279886, ENSG00000279901, ENSG00000279908, ENSG00000279988, ENSG00000280014, ENSG00000280035, ENSG00000280046, ENSG00000280057, ENSG00000280129, ENSG00000280138, ENSG00000280139, ENSG00000280151, ENSG00000280157, ENSG00000280160, ENSG00000280161,
ENSG00000280187, ENSG00000280194, ENSG00000280211, ENSG00000280233, ENSG00000280247, ENSG00000280265, ENSG00000280266, ENSG00000280277, ENSG00000280303, ENSG00000280311, ENSG00000280326, ENSG00000280331, ENSG00000280340, ENSG00000280351, ENSG00000280367, ENSG00000280388, ENSG00000280400, ENSG00000280426, ENSG00000280440, ENSG00000280571, ENSG00000280607, ENSG00000280649, ENSG00000280671, ENSG00000280734, ENSG00000280890,
ENSG00000280893, ENSG00000280916, ENSG00000280987, ENSG00000281010, ENSG00000281126, ENSG00000281311, ENSG00000281501, ENSG00000281641, ENSG00000281676, ENSG00000281808, ENSG00000281938, ENSG00000282024, ENSG00000282199, ENSG00000282206, ENSG00000282278, ENSG00000282381, ENSG00000282527, ENSG00000282682, ENSG00000282804, ENSG00000282827, ENSG00000282836, ENSG00000282840, ENSG00000282988, ENSG00000282995, ENSG00000282996,
ENSG00000283023, ENSG00000283064, ENSG00000283108, ENSG00000283138, ENSG00000283142, ENSG00000283143, ENSG00000283147, ENSG00000283151, ENSG00000283189, ENSG00000283201, ENSG00000283208, ENSG00000283224, ENSG00000283233, ENSG00000283234, ENSG00000283299, ENSG00000283321, ENSG00000283352, ENSG00000283390, ENSG00000283411, ENSG00000283515, ENSG00000283528, ENSG00000283549, ENSG00000283563, ENSG00000283577, ENSG00000283590,
ENSG00000283623, ENSG00000283627, ENSG00000283635, ENSG00000283679, ENTPD1, ENTPD1-AS1, ENTPD2, ENTPD3-AS1, ENTPD4, ENTPD5, ENTPD6, ENTPD7, ENTR1, ENTREP3, ENY2, EOGT, EOLA1, EOLA1-DT, EOLA2, EOLA2-DT, EP300, EP300-AS1, EP400, EP400P1, EPAS1,
EPB41, EPB41L2, EPB41L4B, EPB41L5, EPC1, EPC1-AS1, EPC2, EPCIP-AS1, EPDR1, EPG5, EPHA10, EPHA2, EPHA4, EPHB1, EPHB3, EPHB4, EPHB6, EPHX1, EPHX2, EPM2A, EPM2A-DT, EPM2AIP1, EPN1, EPN2-AS1, EPO,
EPOR, EPRS1, EPS15, EPS15-AS1, EPS15L1, EPS8, EPS8L2, ERAL1, ERAP1, ERAP2, ERBB3, ERBIN, ERC1, ERC2, ERCC1, ERCC2, ERCC3, ERCC4, ERCC5, ERCC6, ERCC6L, ERCC6L2, ERCC6L2-AS1, ERCC8, ERF,
ERFE, ERG28, ERGIC1, ERGIC2, ERGIC3, ERH, ERI1, ERI2, ERI3, ERICH1, ERICH2, ERICH6, ERICH6-AS1, ERLEC1, ERLIN1, ERLIN2, ERLN, ERMARD, ERMN, ERMP1, ERN1, ERN2, ERO1B, ERP29, ERP44,
ERRFI1, ERV3-1, ERVE-5, ERVK3-1, ESAM, ESAM-AS1, ESCO1, ESCO2, ESF1, ESPL1, ESPN, ESR2, ESRP1, ESRRA, ESS2, ESYT1, ESYT2, ETAA1, ETF1, ETFA, ETFBKMT, ETFDH, ETFRF1, ETNK1, ETNK1-DT,
ETNK2, ETS2, ETV1, ETV2, ETV3, ETV4, ETV5, ETV6, EVA1A-AS, EVA1C, EVI2A, EVI5, EVI5L, EVL, EWSR1, EXD1, EXD2, EXD3, EXO1, EXO5, EXOC1, EXOC1L, EXOC2, EXOC3, EXOC3L1,
EXOC3L2, EXOC3L4, EXOC4, EXOC5, EXOC6B, EXOC7, EXOC8, EXOG, EXOSC1, EXOSC10, EXOSC2, EXOSC3, EXOSC4, EXOSC5, EXOSC6, EXOSC7, EXOSC9, EXPH5, EXT1, EXT2, EXTL2, EXTL3, EXTL3-AS1, EYA2, EYA3,
EYS, EZH1, EZH2, EZR, EZR-AS1, F11, F11-AS1, F11R, F12, F13B, F2, F2R, F2RL2, F2RL3, F5, F7, F8, FA2H, FAABTP, FAAH2, FAAP100, FAAP20, FAAP24, FABP1, FABP5,
FABP5P3, FADD, FADS1, FADS2, FADS3, FAF1, FAF2, FAH, FAHD1, FAHD2A, FAHD2B, FAIM, FALEC, FAM107B, FAM110A, FAM111A, FAM111A-DT, FAM114A1, FAM114A2, FAM117A, FAM117B, FAM120A, FAM120AOS, FAM120B, FAM120C,
FAM124B, FAM131A, FAM131B-AS2, FAM133B, FAM135A, FAM13A, FAM13B, FAM149B1, FAM157A, FAM157D, FAM161B, FAM162A, FAM167A, FAM168A, FAM168B, FAM171A2, FAM171B, FAM174A, FAM174A-DT, FAM174C, FAM178B, FAM184A, FAM185A, FAM186A, FAM187A,
FAM193A, FAM193B, FAM199X, FAM204A, FAM20B, FAM20C, FAM217B, FAM218A, FAM219A, FAM219B, FAM21EP, FAM220A, FAM221A, FAM221B, FAM222A, FAM222A-AS1, FAM222B, FAM227B, FAM228B, FAM229B, FAM234A, FAM234B, FAM241A, FAM241B, FAM27B,
FAM32A, FAM3A, FAM3B, FAM3C, FAM47E, FAM50A, FAM53A, FAM53B, FAM66B, FAM76A, FAM76B, FAM78A, FAM78B, FAM81A, FAM86B1, FAM86B2, FAM86B3P, FAM86C2P, FAM86DP, FAM86FP, FAM86HP, FAM86JP, FAM86KP, FAM87B, FAM88B,
FAM8A1, FAM91A1, FAN1, FANCA, FANCB, FANCD2, FANCE, FANCG, FANCI, FANCL, FANCM, FANK1, FANK1-AS1, FAR1, FAR2-AS1, FAR2P2, FARP1, FARP2, FARS2, FARSA, FARSB, FAS, FASN, FASTK, FASTKD1,
FASTKD2, FASTKD3, FASTKD4, FASTKD5, FAT1, FAU, FAUP4, FAXDC2, FBF1, FBH1, FBL, FBLL1, FBLN2, FBN1, FBRS, FBRSL1, FBXL12, FBXL13, FBXL14, FBXL15, FBXL17, FBXL18, FBXL19, FBXL19-AS1, FBXL2,
FBXL20, FBXL22, FBXL4, FBXL5, FBXL6, FBXL8, FBXL9P, FBXO10, FBXO11, FBXO15, FBXO16, FBXO17, FBXO2, FBXO21, FBXO22, FBXO24, FBXO25, FBXO28, FBXO3, FBXO30, FBXO31, FBXO33, FBXO34, FBXO34-AS1, FBXO36,
FBXO38, FBXO4, FBXO42, FBXO44, FBXO45, FBXO46, FBXO48, FBXO5, FBXO6, FBXO7, FBXO8, FBXO9, FBXW11, FBXW2, FBXW5, FBXW7, FBXW8, FBXW9, FCF1, FCGR2A, FCHO1, FCHO2, FCHSD1, FCHSD2, FCMR,
FCRLA, FCRLB, FCSK, FDFT1, FDPS, FDPSP9, FDX2, FDXACB1, FDXR, FEM1A, FEM1B, FEM1C, FEN1, FER, FER1L4, FER1L6-AS1, FERMT2, FERMT3, FERRY3, FEV, FEZ2, FGD2, FGD4, FGD5-AS1, FGD5P1,
FGD6, FGF14, FGF14-AS2, FGF14-IT1, FGF18, FGF7, FGF8, FGF9, FGFR1, FGFR3, FGFR4, FGFRL1, FGGY, FGL1, FH, FHAD1, FHDC1, FHIP1A, FHIP1A-DT, FHIP1B, FHIP2B, FHIT, FHL1P1, FHL2, FHL3,
FHOD1, FIBP, FICD, FIG4, FIGNL1, FILIP1L, FIP1L1, FIRRE, FIRRM, FIS1, FITM2, FIZ1, FKBP10, FKBP14, FKBP15, FKBP1A, FKBP2, FKBP3, FKBP4, FKBP7, FKBP8, FKBPL, FKTN, FKTN-AS1, FLAD1,
FLCN, FLI1, FLJ13224, FLJ30679, FLJ38576, FLJ46284, FLNA, FLNB, FLNC, FLNC-AS1, FLOT1, FLOT2, FLT3, FLT3LG, FLVCR1, FLVCR1-DT, FLVCR2, FLYWCH1, FLYWCH2, FMC1, FMC1-LUC7L2, FMN1, FMNL1, FMNL2, FMNL3,
FMO4, FMO5, FMOD, FMR1NB, FN1, FN3K, FN3KRP, FNBP1L, FNBP4, FNDC1, FNDC11, FNDC3A, FNDC3B, FNIP1, FNIP2, FNTA, FNTB, FO704657.1, FOCAD-AS1, FOLR1, FOS, FOSB, FOSL1, FOSL2, FOXA1,
FOXA2, FOXA3, FOXD1, FOXD3, FOXD3-AS1, FOXJ3, FOXK1, FOXK2, FOXL1, FOXL2, FOXL2NB, FOXM1, FOXN1, FOXN2, FOXN3, FOXN3-AS1, FOXO3, FOXO4, FOXP1, FOXQ1, FOXRED1, FOXRED2, FPGS, FPR1, FRA10AC1,
FRAT1, FRAT2, FRG1, FRG1-DT, FRG1BP, FRG1CP, FRG1HP, FRMD4A, FRMD5, FRMD6, FRMD8, FRRS1, FRS2, FRS3, FRY, FRYL, FSAF1, FSCN1, FSD1, FSD1L, FSD2, FSIP1, FSIP2, FSTL3, FSTL5,
FTCD, FTH1, FTH1P10, FTL, FTO, FTSJ1, FTSJ3, FTX, FUBP1, FUBP3, FUCA1, FUCA2, FUNDC1, FUNDC2, FUOM, FUS, FUT1, FUT4, FUT5, FUZ, FXR1, FXR2, FXYD2, FXYD4, FXYD5,
FXYD6, FXYD7, FYCO1, FYN, FYRD1, FYTTD1, FZD1, FZD5, FZD7, FZD8, FZD9, FZR1, G2E3, G3BP1, G3BP2, G6PC1, G6PC3, G6PD, GAA, GAB1, GAB3, GABARAP, GABARAPL1, GABARAPL2, GABBR1,
GABBR2, GABPA, GABPB1, GABPB2, GABRB3, GABRE, GABRQ, GAD1, GADD45A, GADD45B, GADD45G, GADD45GIP1, GAK, GAL, GAL3ST4, GALC, GALE, GALK2, GALM, GALNS, GALNT10, GALNT11, GALNT12, GALNT2, GALNT3,
GALNT7, GALNT7-DT, GALNT8, GALT, GAMT, GAN, GANAB, GAPDH, GAPDHS, GAPVD1, GAR1, GAR1-DT, GAREM1, GAREM2, GARIN5A, GARNL3, GARRE1, GARS1, GART, GAS1RR, GAS2, GAS2L1, GAS5, GAS7, GATA1,
GATA2, GATA6, GATA6-AS1, GATAD1, GATAD2A, GATAD2B, GATB, GATC, GATM, GBA1, GBA1LP, GBA2, GBF1, GBP4, GBX1, GBX2, GBX2-AS1, GCA, GCAT, GCC1, GCC2, GCC2-AS1, GCDH, GCFC2, GCH1,
GCHFR, GCK, GCLC, GCLM, GCN1, GCNT1, GCNT3, GCSAM, GCSH, GDA, GDAP1, GDAP2, GDE1, GDF11, GDF15, GDF2, GDF5, GDF9, GDI1, GDPD1, GDPD5, GDPGP1, GEM, GEMIN2, GEMIN4,
GEMIN5, GEMIN6, GEMIN7, GEMIN8, GEN1, GET1, GET3, GET4, GFAP, GFER, GFI1, GFI1B, GFM1, GFM2, GFOD1, GFOD2, GFPT1, GFUS, GGA1, GGA2, GGA3, GGACT, GGCT, GGCX, GGH,
GGN, GGNBP2, GGPS1, GGT1, GGT7, GHET1, GHITM, GHRHR, GHRL, GID4, GID8, GIGYF2, GIHCG, GIN1, GINM1, GINS1, GINS2, GINS3, GINS4, GIPC1, GIPC2, GIPR, GIRGL, GIT2, GJC3,
GK, GK5, GKAP1, GLA, GLB1, GLB1L, GLB1L3, GLCCI1, GLCE, GLDC, GLG1, GLI1, GLI2, GLI4, GLIPR1, GLIPR1L1, GLIS2, GLMN, GLMP, GLO1, GLOD4, GLOD5, GLRA1, GLRA3, GLRX,
GLRX2, GLRX3, GLRX5, GLS, GLT8D1, GLTC1, GLTP, GLTPD2, GLUD1, GLUD1P2, GLUD1P3, GLUL, GLYATL1, GLYATL1-AS1, GLYCTK, GLYR1, GM2A, GMCL1, GMDS, GMDS-DT, GMEB1, GMEB2, GMFB, GMFG, GMIP,
GMNC, GMNN, GMPPA, GMPPB, GMPR, GMPR2, GMPS, GNA11, GNA12, GNA13, GNA15-DT, GNAI2, GNAI3, GNAL, GNAO1, GNAO1-DT, GNAQ, GNAS, GNAZ, GNB1, GNB1-DT, GNB1L, GNB2, GNB4, GNB5,
GNE, GNG10, GNG2, GNG3, GNG4, GNG5, GNG5B, GNG7, GNGT2, GNL1, GNL2, GNL3, GNPAT, GNPDA1, GNPDA2, GNPNAT1, GNPTAB, GNPTG, GNRHR2, GNS, GOLGA1, GOLGA2, GOLGA3, GOLGA4, GOLGA4-AS1,
GOLGA5, GOLGA6L6, GOLGA7, GOLGA8A, GOLGA8B, GOLGB1, GOLIM4, GOLM1, GOLM2, GOLPH3, GOLPH3L, GOLT1B, GON4L, GON7, GOPC, GORAB, GORAB-AS1, GORASP1, GORASP2, GOSR1, GOSR2, GOT1, GOT1-DT, GOT2, GP1BB,
GP2, GP6, GPA33, GPAA1, GPALPP1, GPAM, GPANK1, GPAT4, GPATCH2L, GPATCH3, GPATCH4, GPATCH8, GPBP1, GPBP1L1, GPC1, GPC5, GPC6, GPCPD1, GPD1L, GPD2, GPER1, GPHN, GPHRA, GPHRB, GPI,
GPKOW, GPN1, GPN2, GPN3, GPNMB, GPR107, GPR108, GPR132, GPR137, GPR137C, GPR141, GPR146, GPR157, GPR158, GPR160, GPR162, GPR17, GPR171, GPR176, GPR176-DT, GPR18, GPR180, GPR183, GPR19, GPR20,
GPR3, GPR35, GPR37, GPR37L1, GPR55, GPR6, GPR85, GPR89P, GPRASP1, GPRASP3, GPRC5B, GPRC5C, GPRC5D-AS1, GPS1, GPS2, GPSM1, GPSM2, GPSM3, GPT2, GPX2, GPX4, GPX5, GRAMD1A, GRAMD1B, GRAMD1C,
GRAMD2B, GRAP2, GRB2, GRB7, GREB1, GRHL3, GRHPR, GRIA2, GRIFIN, GRIK1, GRIK1-AS3, GRIN1, GRIN2A, GRIN3B, GRINA, GRK2, GRK4, GRK5-AS1, GRK6, GRM1, GRM2, GRM7, GRN, GRPEL1, GRPR,
GRSF1, GRWD1, GSAP, GSDMD, GSDME, GSE1, GSEC, GSK3A, GSKIP, GSPT1, GSPT2, GSR, GSTA4, GSTCD, GSTK1, GSTM3, GSTO1, GSTO2, GSTP1, GSTZ1, GTF2A1, GTF2A1-AS1, GTF2A2, GTF2B, GTF2E1,
GTF2E2, GTF2F1, GTF2F2, GTF2H1, GTF2H2C, GTF2H3, GTF2H4, GTF2I, GTF2IP12, GTF2IP4, GTF2IRD1P1, GTF3A, GTF3C1, GTF3C2, GTF3C2-AS2, GTF3C3, GTF3C4, GTF3C5, GTF3C6, GTPBP1, GTPBP2, GTPBP3, GTPBP4, GTPBP6, GTPBP8,
GTSE1, GTSE1-DT, GTSF1, GUCD1, GUF1, GUK1, GUSB, GUSBP1, GUSBP11, GUSBP12, GUSBP2, GUSBP5, GVQW3, GXYLT1, GYG1, GYPA, GYPB, GYPC, GYPE, GYS1, GZF1, GZMB, GZMM, H1-10, H1-2,
H1-3, H1-4, H1-9P, H2AC10P, H2AC11, H2AC12, H2AC13, H2AC14, H2AC15, H2AC16, H2AC17, H2AC20, H2AC21, H2AC25, H2AC4, H2AC6, H2AC7, H2AX, H2AZ1, H2AZ2, H2AZ2-DT, H2BC10, H2BC11, H2BC12, H2BC13,
H2BC14, H2BC15, H2BC16P, H2BC17, H2BC18, H2BC21, H2BC26, H2BC4, H2BC5, H2BC6, H2BC7, H2BC8, H2BC9, H2BW2, H3-3A, H3-3B, H3C1, H3C10, H3C11, H3C12, H3C4, H3C6, H3C9P, H3P1, H3P3,
H3P42, H4C1, H4C11, H4C12, H4C16, H4C2, H4C3, H4C4, H4C5, H4C8, H6PD, HAAO, HABP4, HACD1, HACD2, HACE1, HACL1, HACL2, HADH, HAGH, HAGHL, HAL, HAMP, HAND2, HAND2-AS1,
HAPSTR1, HARBI1, HARS1, HARS2, HAS1, HAS2-AS1, HASPIN, HAT1, HAUS1, HAUS2, HAUS3, HAUS4, HAUS5, HAUS5-DT, HAUS6, HAUS7, HAUS8, HAVCR2, HAX1, HBEGF, HBP1, HBQ1, HBS1L, HCCS, HCCS-DT,
HCFC1, HCFC1R1, HCG18, HCG20, HCG25, HCG27, HCG9, HCLS1, HCP5, HCRTR1, HDAC1, HDAC10, HDAC11, HDAC11-AS1, HDAC2, HDAC3, HDAC4, HDAC4-AS1, HDAC5, HDAC6, HDAC7, HDAC8, HDAC9, HDDC3, HDGF,
HDGFL2, HDGFL3, HDHD2, HDHD5, HDHD5-AS1, HDLBP, HDX, HEATR1, HEATR5A, HEATR5A-DT, HEBP2, HECA, HECTD1, HECTD2, HECTD3, HECTD4, HECW2, HECW2-AS1, HEG1, HEIH, HELB, HELQ, HELZ, HELZ2, HEMGN,
HEMK1, HEMK2, HEPACAM2, HEPH, HERC1, HERC3, HERC4, HERC5, HERPUD1, HERPUD2, HERPUD2-AS1, HES1, HES4, HEXA, HEXA-AS1, HEXB, HEXD, HEXIM1, HEXIM2, HEXIM2-AS2, HEY1, HEY2, HEY2-AS1, HFM1, HGD,
HGFAC, HGH1, HGS, HGSNAT, HHATL, HHATL-AS1, HIBADH, HIBCH, HIC1, HID1, HIF1A, HIF1A-AS3, HIF1AN, HIGD1A, HIGD2A, HIGD2B, HIKESHI, HILPDA, HILPDA-AS1, HINFP, HINT1, HINT2, HINT3, HIP1, HIPK1,
HIPK1-AS1, HIPK2, HIPK3, HIRA, HIRIP3, HISLA, HIST1H3B, HIVEP1, HIVEP2, HIVEP3, HJURP, HJV, HK1, HK2, HK2-DT, HLA-A, HLA-B, HLA-C, HLA-DMA, HLA-DMB, HLA-DOA, HLA-DOB, HLA-DPA1, HLA-DPB1, HLA-DPB2,
HLA-DQA1, HLA-DQB1, HLA-DRA, HLA-DRB1, HLA-E, HLA-F, HLA-L, HLCS, HLCS-AS1, HLF, HLTF, HM13, HMBOX1, HMBS, HMCES, HMG20A, HMG20B, HMGA1, HMGB1, HMGB1P50, HMGB2, HMGB3, HMGB3P22, HMGCL, HMGCR,
HMGCS1, HMGN1, HMGN1P32, HMGN2, HMGN3, HMGN4, HMGN5, HMGXB3, HMGXB4, HMMR, HMOX1, HMOX2, HMX3, HNF1A, HNF1A-AS1, HNF1B, HNF4A-AS1, HNMT, HNRNPA0, HNRNPA1, HNRNPA2B1, HNRNPA3, HNRNPAB, HNRNPC, HNRNPD,
HNRNPDL, HNRNPF, HNRNPH1, HNRNPH2, HNRNPH3, HNRNPK, HNRNPL, HNRNPLL, HNRNPM, HNRNPR, HNRNPU, HNRNPUL1, HNRNPUL2, HNRNPUL2-BSCL2, HOMER1, HOMER2, HOMER3, HOMEZ, HOOK2, HOPX, HOTAIRM1, HOXA1, HOXA10-HOXA9, HOXA6, HOXB-AS1,
HOXB2, HOXB3, HOXB4, HOXB5, HOXB8, HOXB9, HOXC-AS1, HOXC10, HOXC9, HOXD8, HP, HP1BP3, HPCA, HPCAL1, HPD, HPF1, HPGD, HPN, HPR, HPS1, HPS3, HPS4, HPS5, HPS6, HPX,
HR, HRAS, HRC, HRH1, HRH3, HROB, HS1BP3, HS1BP3-IT1, HS2ST1, HS3ST2, HS3ST3A1, HS3ST3B1, HS6ST1, HSBP1, HSCB, HSD11B1-AS1, HSD11B1L, HSD17B1-AS1, HSD17B10, HSD17B11, HSD17B12, HSD17B14, HSD17B2, HSD17B4, HSD17B6
